CELF2
Homo sapiens, miEAA, NPInter mature

microRNAs (159):
hsa-miR-101-3p, hsa-miR-106a-3p, hsa-miR-106b-3p, hsa-miR-10a-3p, hsa-miR-10b-3p, hsa-miR-1183, hsa-miR-1184, hsa-miR-1206, hsa-miR-1224-3p, hsa-miR-1246, hsa-miR-1255a, hsa-miR-1272, hsa-miR-1279, hsa-miR-1283, hsa-miR-1285-3p, hsa-miR-129-2-3p, hsa-miR-1301-3p, hsa-miR-130a-3p, hsa-miR-130b-3p, hsa-miR-132-3p, hsa-miR-1322, hsa-miR-1324, hsa-miR-134-5p, hsa-miR-142-3p, hsa-miR-143-3p,
hsa-miR-144-3p, hsa-miR-148a-3p, hsa-miR-148b-3p, hsa-miR-152-3p, hsa-miR-154-3p, hsa-miR-16-1-3p, hsa-miR-16-2-3p, hsa-miR-17-3p, hsa-miR-1825, hsa-miR-185-3p, hsa-miR-187-3p, hsa-miR-188-3p, hsa-miR-1915-3p, hsa-miR-193a-3p, hsa-miR-193b-3p, hsa-miR-195-3p, hsa-miR-196a-3p, hsa-miR-196b-3p, hsa-miR-1976, hsa-miR-205-3p, hsa-miR-208a-3p, hsa-miR-208b-3p, hsa-miR-20a-3p, hsa-miR-20b-3p, hsa-miR-2113,
hsa-miR-2116-3p, hsa-miR-2117, hsa-miR-212-3p, hsa-miR-219a-1-3p, hsa-miR-2278, hsa-miR-27a-3p, hsa-miR-27b-3p, hsa-miR-2861, hsa-miR-29a-3p, hsa-miR-29b-2-5p, hsa-miR-29c-3p, hsa-miR-301a-3p, hsa-miR-301b-3p, hsa-miR-3065-3p, hsa-miR-3118, hsa-miR-3120-3p, hsa-miR-3126-3p, hsa-miR-3133, hsa-miR-3136-5p, hsa-miR-3140-3p, hsa-miR-3149, hsa-miR-3163, hsa-miR-3174, hsa-miR-3176, hsa-miR-3180-3p,
hsa-miR-3187-3p, hsa-miR-323a-3p, hsa-miR-324-3p, hsa-miR-331-3p, hsa-miR-335-3p, hsa-miR-339-3p, hsa-miR-33a-3p, hsa-miR-33b-3p, hsa-miR-340-3p, hsa-miR-34a-3p, hsa-miR-34c-3p, hsa-miR-367-3p, hsa-miR-374c-5p, hsa-miR-409-3p, hsa-miR-425-3p, hsa-miR-4261, hsa-miR-4273, hsa-miR-4279, hsa-miR-4289, hsa-miR-4295, hsa-miR-4306, hsa-miR-4314, hsa-miR-4328, hsa-miR-433-3p, hsa-miR-449a,
hsa-miR-449b-3p, hsa-miR-451a, hsa-miR-454-3p, hsa-miR-455-3p, hsa-miR-4782-3p, hsa-miR-486-3p, hsa-miR-490-3p, hsa-miR-493-3p, hsa-miR-494-3p, hsa-miR-495-3p, hsa-miR-497-3p, hsa-miR-499a-3p, hsa-miR-501-3p, hsa-miR-502-3p, hsa-miR-504-5p, hsa-miR-508-3p, hsa-miR-512-3p, hsa-miR-513a-3p, hsa-miR-514a-3p, hsa-miR-514b-3p, hsa-miR-517b-3p, hsa-miR-519a-3p, hsa-miR-519b-3p, hsa-miR-519c-3p, hsa-miR-519d-3p,
hsa-miR-520a-3p, hsa-miR-520b-3p, hsa-miR-520c-3p, hsa-miR-520d-3p, hsa-miR-524-3p, hsa-miR-525-3p, hsa-miR-526b-3p, hsa-miR-539-5p, hsa-miR-542-3p, hsa-miR-545-3p, hsa-miR-548m, hsa-miR-548p, hsa-miR-548s, hsa-miR-548x-3p, hsa-miR-561-3p, hsa-miR-568, hsa-miR-577, hsa-miR-578, hsa-miR-581, hsa-miR-582-3p, hsa-miR-586, hsa-miR-588, hsa-miR-616-3p, hsa-miR-643, hsa-miR-646,
hsa-miR-648, hsa-miR-655-3p, hsa-miR-670-3p, hsa-miR-6766-3p, hsa-miR-876-3p, hsa-miR-885-3p, hsa-miR-889-3p, hsa-miR-93-3p, hsa-miR-96-3p
